GO term: negative regulation of DNA damage checkpoint
Species: Saccharomyces cerevisiae S288C
Database: Gene Ontology annotations
Description: Any process that stops, prevents, or reduces the frequency, rate or extent of a DNA damage checkpoint.
Identifier: GO:2000002
Parent terms: is a negative regulation of cell cycle checkpoint; is a regulation of DNA damage checkpoint
Regulates: negatively regulates DNA damage checkpoint signaling
Child terms with annotated genes: negative regulation of mitotic DNA damage checkpoint (4)
Aspect: biological process
Evidence codes: NAS non-traceable author statement

Genes annotated directly (2):
- ASF1 (nucleosome assembly factor ASF1): involved in, NAS PMID:27222517
- RAD53 (serine/threonine/tyrosine protein kinase RAD53): involved in, NAS PMID:27222517

Complexes and other annotated entities (1):
- RAD53-ASF1 complex: involved in, NAS PMID:27222517

Further genes annotated to more specific terms (4):
FMP45, PPH3, PSY2, PSY4
